Disease: Microphthalmos
Species: Homo sapiens
Database: Comparative Toxicogenomics Database
Identifier: MESH:D008850

Marker or mechanism genes (7):
- ERCC6 (ERCC excision repair 6, chromatin remodeling factor): PMID 10739753
- GCLC (glutamate-cysteine ligase catalytic subunit): PMID 35123994
- HMX1 (H6 family homeobox 1): PMID 19379485
- PITX3 (paired like homeodomain 3): PMID 16565358
- PRSS56 (serine protease 56): PMID 21532570
- SHH (sonic hedgehog signaling molecule): PMID 31690747, 32472575
- STRA6 (signaling receptor and transporter of retinol STRA6): PMID 18316031

Therapeutic target genes (2):
- FGF8 (fibroblast growth factor 8): PMID 32472575
- SHH (sonic hedgehog signaling molecule): PMID 31690747, 32472575
